Organism: Candida tropicalis MYA-3404
Source: Gene Ontology annotations
Aspect: biological process
Evidence codes: IEA electronic annotation

Genes annotated directly (2):
- PEX8 (Pex8p): acts upstream of or within, IEA
- CTRG_04272 (serine/threonine protein kinase): acts upstream of or within, IEA

Further genes annotated to more specific terms (41):
- AFT2 (Aft2p)
- ASH1 (DNA-binding transcription repressor)
- CBK1 (serine/threonine protein kinase)
- CEK1 (mitogen-activated serine/threonine-protein kinase)
- CLA4 (serine/threonine protein kinase)
- CPH1 (homeodomain family transcription factor)
- CRZ1 (DNA-binding transcription factor)
- CSH3 (Csh3p)
- CST20 (mitogen-activated protein kinase kinase kinase kinase)
- CTRG_00284 (glutathione S-transferase family protein)
- CTRG_01589 (non-specific serine/threonine protein kinase)
- CTRG_06132 (uncharacterized protein)
- CYR1 (adenylate cyclase)
- ECM7 (Ecm7p)
- GPA2 (guanine nucleotide-binding protein subunit alpha)
- GPR1 (Gpr1p)
- HAP2 (Hap2p)
- HAP5 (Hap5p)
- HDA1 (histone deacetylase)
- HMS1 (Hms1p)
- HOG1 (mitogen-activated protein kinase)
- HST7 (mitogen-activated protein kinase kinase)
- MKC1 (mitogen-activated serine/threonine-protein kinase)
- NIK1 (Nik1p)
- PHO81 (Pho81p)
- PTP3 (tyrosine protein phosphatase)
- RAS1 (Ras family GTPase)
- SCH9 (serine/threonine protein kinase)
- SEF1 (Sef1p)
- SIT4 (type 2A-related serine/threonine-protein phosphatase)
- SKN7 (kinase-regulated stress-responsive transcription factor)
- SNF5 (Snf5p)
- SPT6 (chromatin-remodeling histone chaperone)
- SRR1 (Srr1p)
- SRV2 (adenylate cyclase-binding protein)
- SSK1 (mitogen-activated protein kinase kinase kinase)
- TPK2 (cAMP-dependent protein kinase catalytic subunit)
- TRX1 (thioredoxin)
- UME6 (Zn(II)2Cys6 transcription factor UME6)
- VMA7 (H(+)-transporting V1 sector ATPase subunit F)
- YPD1 (Ypd1p)

GO term: regulation of response to stress
Any process that modulates the frequency, rate or extent of a response to stress. Response to stress is a change in state or activity of a cell or an organism (in terms of movement, secretion, enzyme production, gene expression, etc.) as a result of a disturbance in organismal or cellular homeostasis, usually, but not necessarily, exogenous (e.g. temperature, humidity, ionizing radiation).
Identifier: GO:0080134
Parent terms: is a regulation of response to stimulus
Regulates: regulates response to stress
Child terms with annotated genes: regulation of cellular response to stress (9); regulation of filamentous growth of a population of unicellular organisms in response to heat (9); regulation of filamentous growth of a population of unicellular organisms in response to starvation (26); regulation of response to oxidative stress (6)
